# WDR5 (WD repeat domain 5) (part 3 of 3)

Organism: Homo sapiens
Source: TFLink, small- and large-scale evidence

Targets, continued:
RIOK2, RIOK3, RIOX2, RITA1, RLF, RMC1, RMDN1, RMDN2, RMDN3, RMI1, RMI2, RMND1, RMND5B, RNASEH1, RNASEH2A, RNASEH2C, RNASEK, RNASEK-C17orf49, RNASET2, RND1, RNF10, RNF103, RNF111, RNF115, RNF121,
RNF123, RNF126, RNF13, RNF130, RNF138, RNF139, RNF14, RNF141, RNF144A, RNF146, RNF149, RNF157, RNF166, RNF167, RNF168, RNF169, RNF170, RNF181, RNF185, RNF187, RNF19A, RNF19B, RNF2, RNF20, RNF207,
RNF214, RNF216, RNF220, RNF227, RNF25, RNF26, RNF32, RNF34, RNF38, RNF4, RNF40, RNF41, RNF43, RNF44, RNF5, RNF6, RNF7, RNF8, RNFT2, RNH1, RNMT, RNPS1, RO60, ROCK1, ROGDI,
ROM1, ROMO1, RPA1, RPA2, RPA3, RPAIN, RPAP2, RPE, RPF1, RPF2, RPGRIP1L, RPIA, RPL10, RPL10A, RPL11, RPL12, RPL13, RPL13A, RPL14, RPL15, RPL17, RPL17-C18orf32, RPL18, RPL18A, RPL19,
RPL22, RPL22L1, RPL23, RPL23A, RPL24, RPL26, RPL27, RPL27A, RPL28, RPL29, RPL3, RPL30, RPL31, RPL32, RPL34, RPL35, RPL35A, RPL36, RPL36A, RPL36A-HNRNPH2, RPL36AL, RPL37, RPL37A, RPL38, RPL39,
RPL39L, RPL4, RPL41, RPL5, RPL6, RPL7, RPL7A, RPL7L1, RPL8, RPL9, RPLP0, RPLP2, RPN1, RPN2, RPP21, RPP25L, RPP30, RPP38, RPP40, RPRD1B, RPRD2, RPS10, RPS10-NUDT3, RPS11, RPS12,
RPS13, RPS14, RPS15, RPS15A, RPS16, RPS17, RPS18, RPS19, RPS19BP1, RPS2, RPS20, RPS23, RPS24, RPS25, RPS26, RPS27, RPS27A, RPS27L, RPS28, RPS29, RPS3, RPS3A, RPS4X, RPS4Y1, RPS5,
RPS6, RPS6KA1, RPS6KA2, RPS6KA5, RPS6KB1, RPS6KB2, RPS7, RPS8, RPS9, RPSA, RPTOR, RPUSD2, RPUSD3, RPUSD4, RRAGA, RRAGC, RRBP1, RREB1, RRM1, RRM2B, RRN3, RRP1, RRP15, RRP1B, RRP7A,
RRP8, RRP9, RRS1, RSAD1, RSBN1, RSBN1L, RSF1, RSL1D1, RSL24D1, RSPH14, RSPH3, RSPH4A, RSPO2, RSPRY1, RSRC1, RSRC2, RSRP1, RSU1, RTCA, RTEL1, RTEL1-TNFRSF6B, RTF2, RTKN, RTL10, RTN2,
RTN3, RTN4, RTN4IP1, RTRAF, RTTN, RUBCN, RUFY1, RUFY2, RUMY1, RUMY2, RUNX1, RUNX3, RUSC1, RUSF1, RUVBL1, RUVBL2, RWDD1, RWDD3, RWDD4, RXRB, RYBP, RYK, S100A11, S100PBP, S1PR1,
SAAL1, SACK1A, SACM1L, SAE1, SAFB, SAFB2, SAG, SALL1, SAMD10, SAMD13, SAMD15, SAMD4B, SAMHD1, SAMM50, SAMTOR, SANBR, SAP130, SAP18, SAP30, SAP30BP, SAP30L, SAR1A, SAR1B, SARM1, SARNP,
SARS1, SARS2, SART1, SASS6, SAT2, SATB2, SAV1, SAXO1, SAXO5, SAXO6, SAYSD1, SBF1, SBK1, SBNO1, SBNO2, SC5D, SCAF1, SCAF11, SCAF4, SCAF8, SCAI, SCAMP1, SCAMP2, SCAMP3, SCAMP5,
SCAND1, SCAND3, SCAP, SCAPER, SCD5, SCFD1, SCML1, SCML2, SCNM1, SCO1, SCOC, SCRIB, SCRN3, SCUBE2, SCYL1, SCYL2, SCYL3, SDAD1, SDC1, SDC4, SDCBP, SDCCAG8, SDE2, SDF2L1, SDF4,
SDHA, SDHAF1, SDHAF3, SDHB, SDHC, SDHD, SDK1, SDR39U1, SEC11A, SEC11C, SEC13, SEC14L1, SEC16A, SEC22B, SEC22C, SEC23A, SEC23IP, SEC24A, SEC24B, SEC24C, SEC31A, SEC61A1, SEC61A2, SEC61B, SEC61G,
SEC62, SECISBP2, SEH1L, SEL1L, SEL1L2, SEL1L3, SELENBP1, SELENOF, SELENOH, SELENOI, SELENOO, SELENOP, SELENOS, SELENOT, SEMA3G, SEMA4C, SEMA4D, SEMA6C, SENP1, SENP3, SENP6, SEPHS1, SEPSECS, SEPTIN1, SEPTIN11,
SEPTIN2, SEPTIN5, SEPTIN7, SEPTIN8, SEPTIN9, SERBP1, SERF2, SERGEF, SERINC1, SERINC5, SERP1, SERPINB1, SERPINB8, SERPINB9, SERPINE2, SERPINI1, SERTAD2, SESN1, SESN2, SESTD1, SET, SETD1A, SETD2, SETD3, SETD4,
SETD5, SETD6, SETD9, SETDB1, SETDB2, SETMAR, SEZ6L2, SF1, SF3A1, SF3A2, SF3A3, SF3B1, SF3B3, SF3B4, SF3B5, SF3B6, SFI1, SFMBT1, SFPQ, SFSWAP, SFT2D1, SFT2D2, SFT2D3, SFTA2, SFXN2,
SFXN3, SFXN5, SGF29, SGK1, SGMS1, SGO1, SGO2, SGPL1, SGPP1, SGSM3, SGTA, SGTB, SH2B1, SH2B2, SH2D3A, SH2D6, SH3BGR, SH3BGRL2, SH3BP5L, SH3GL1, SH3GLB1, SH3GLB2, SH3YL1, SHARPIN, SHBG,
SHC1, SHC4, SHF, SHISA5, SHKBP1, SHLD1, SHLD2, SHLD3, SHPK, SHPRH, SHQ1, SHROOM1, SHTN1, SIAE, SIAH1, SIGIRR, SIGLEC12, SIGMAR1, SIK2, SIK3, SIKE1, SIL1, SIM1, SIMC1, SIN3A,
SIN3B, SINHCAF, SIPA1, SIPA1L1, SIPA1L3, SIRAL1, SIRAL2, SIRT1, SIRT2, SIRT3, SIRT5, SIRT6, SIVA1, SIX5, SKA2, SKAP2, SKIC2, SKIC3, SKIDA1, SKP1, SKP2, SLBP, SLC10A3, SLC11A2, SLC12A7,
SLC12A8, SLC12A9, SLC15A4, SLC16A1, SLC16A10, SLC16A13, SLC17A5, SLC17A8, SLC19A1, SLC19A2, SLC1A4, SLC1A5, SLC20A1, SLC20A2, SLC22A4, SLC22A5, SLC24A1, SLC25A1, SLC25A10, SLC25A11, SLC25A12, SLC25A13, SLC25A16, SLC25A19, SLC25A22,
SLC25A23, SLC25A24, SLC25A25, SLC25A26, SLC25A27, SLC25A28, SLC25A3, SLC25A32, SLC25A33, SLC25A35, SLC25A36, SLC25A37, SLC25A38, SLC25A39, SLC25A4, SLC25A40, SLC25A42, SLC25A44, SLC25A46, SLC25A5, SLC25A51, SLC25A53, SLC26A1, SLC26A2, SLC27A1,
SLC27A5, SLC29A1, SLC29A2, SLC2A11, SLC2A12, SLC2A4RG, SLC2A8, SLC30A1, SLC30A10, SLC30A4, SLC30A6, SLC30A7, SLC30A9, SLC31A2, SLC33A1, SLC33A2, SLC34A1, SLC35A1, SLC35A3, SLC35A4, SLC35A5, SLC35B1, SLC35B2, SLC35B3, SLC35B4,
SLC35C1, SLC35D4, SLC35E1, SLC35E3, SLC35F2, SLC35F5, SLC35F6, SLC35G1, SLC35H1, SLC36A1, SLC36A4, SLC37A3, SLC38A1, SLC38A12, SLC38A2, SLC38A6, SLC38A7, SLC38A9, SLC39A1, SLC39A11, SLC39A13, SLC39A3, SLC39A6, SLC39A7, SLC39A8,
SLC39A9, SLC3A2, SLC41A1, SLC43A2, SLC44A1, SLC46A3, SLC49A3, SLC49A4, SLC4A1AP, SLC4A2, SLC4A7, SLC50A1, SLC52A2, SLC5A6, SLC60A2, SLC61A1, SLC66A1, SLC66A2, SLC67A1, SLC67A2, SLC6A11, SLC6A12, SLC6A8, SLC71A1, SLC71A3P,
SLC7A5, SLC7A6, SLC7A6OS, SLC7A8, SLC8A1, SLC9A1, SLC9A5, SLC9A6, SLC9B2, SLC9C1, SLC9C2, SLC9D1, SLCO6A1, SLF1, SLF2, SLFN5, SLK, SLMAP, SLTM, SLU7, SLX4, SLX4IP, SLX9, SMAD1, SMAD2,
SMAD3, SMAD4, SMAD5, SMAP1, SMARCA2, SMARCA4, SMARCAD1, SMARCAL1, SMARCC1, SMARCD2, SMARCD3, SMARCE1, SMC1A, SMC1B, SMC3, SMC4, SMC5, SMCHD1, SMCO2, SMCR8, SMG1, SMG5, SMG6, SMG7, SMG8,
SMG9, SMIM1, SMIM10, SMIM10L1, SMIM12, SMIM13, SMIM14, SMIM19, SMIM26, SMIM7, SMKR1, SMNDC1, SMOC1, SMPD1, SMPD2, SMPD3, SMPD4, SMTN, SMU1, SMUG1, SMURF2, SMYD2, SMYD3, SMYD4, SMYD5,
SNAI1, SNAI3, SNAP23, SNAP29, SNAP47, SNAPC2, SNAPC4, SNAPC5, SND1, SNF8, SNIP1, SNN, SNRK, SNRNP200, SNRNP25, SNRNP27, SNRNP40, SNRNP48, SNRNP70, SNRPA, SNRPA1, SNRPB, SNRPB2, SNRPC, SNRPD1,
SNRPD2, SNRPD3, SNRPE, SNRPF, SNRPG, SNTB1, SNTB2, SNW1, SNX1, SNX11, SNX15, SNX16, SNX17, SNX18, SNX19, SNX24, SNX25, SNX27, SNX29, SNX3, SNX30, SNX31, SNX32, SNX5, SNX7,
SNX8, SNX9, SOCS1, SOCS2, SOCS4, SOCS5, SOCS7, SOD1, SOD2, SOHLH2, SON, SORBS3, SORD, SORT1, SOS1, SOS2, SOX12, SOX6, SOX7, SP1, SP110, SP140, SP2, SP3, SP4,
SP5, SPA17, SPACA5, SPACA6, SPACA9, SPAG17, SPAG7, SPAG9, SPART, SPAST, SPATA1, SPATA17, SPATA2, SPATA20, SPATA24, SPATA2L, SPATA33, SPATA7, SPATC1L, SPATS2, SPC24, SPC25, SPCS1, SPCS2, SPCS3,
SPDL1, SPDYC, SPECC1, SPECC1L, SPEF2, SPG11, SPG21, SPG7, SPHK1, SPHK2, SPICE1, SPIDR, SPINDOC, SPMIP6, SPN, SPNS1, SPOCD1, SPOP, SPOPL, SPPL2A, SPPL2B, SPPL3, SPRING, SPRTN, SPRY2,
SPRY4, SPRYD3, SPRYD4, SPSB2, SPSB3, SPTAN1, SPTBN4, SPTLC1, SPTLC2, SQSTM1, SRA1, SRCIN1, SRD5A1, SRD5A3, SREBF2, SREK1, SREK1IP1, SRF, SRFBP1, SRGAP2, SRGAP2C, SRGAP3, SRI, SRM, SRP14,
SRP19, SRP54, SRP68, SRPK2, SRPRA, SRPRB, SRR, SRRD, SRRM1, SRRM2, SRRM5, SRRT, SRSF1, SRSF10, SRSF11, SRSF2, SRSF3, SRSF4, SRSF5, SRSF6, SRSF7, SS18, SS18L1, SS18L2, SSB,
SSBP1, SSBP3, SSBP4, SSC4D, SSH1, SSH2, SSNA1, SSR3, SSR4, SSRP1, SSU72, SSX1, ST13, ST20, ST3GAL2, ST3GAL3, ST3GAL4, ST3GAL5, ST6GAL1, ST6GALNAC6, ST7, ST7L, STAG1, STAG3, STAM,
STAMBP, STAP2, STARD10, STARD13, STARD3NL, STARD4, STARD5, STARD7, STARD9, STAT1, STAT2, STAT3, STAT5A, STAT5B, STAT6, STAU1, STAU2, STC2, STEAP1B, STIL, STIM2, STIMATE, STIMATE-MUSTN1, STIP1, STK11,
STK11IP, STK16, STK24, STK25, STK3, STK32B, STK32C, STK35, STK36, STK38, STK4, STK40, STKLD1, STMN1, STMN3, STMP1, STN1, STOM, STOML1, STOML2, STPG1, STPG2, STRADA, STRADB, STRAP,
STRBP, STRIP2, STRN, STRN4, STT3A, STT3B, STX10, STX12, STX16, STX16-NPEPL1, STX18, STX1A, STX4, STX6, STX7, STX8, STXBP2, STXBP3, STXBP4, STXBP5L, STYX, STYXL1, SUB1, SUCLA2, SUCLG2,
SUCO, SUDS3, SUFU, SUGCT, SUGP2, SUGT1, SULT1A1, SULT6B1, SUMF1, SUMF2, SUMO1, SUMO3, SUN1, SUN2, SUOX, SUPT16H, SUPT3H, SUPT4H1, SUPT5H, SUPT7L, SUPV3L1, SURF4, SVBP, SWI5, SWSAP1,
SWT1, SYCE2, SYCE3, SYCP2, SYDE2, SYF2, SYK, SYMPK, SYNCRIP, SYNE2, SYNE4, SYNGAP1, SYNGR3, SYNGR4, SYNJ1, SYNRG, SYP, SYPL1, SYS1, SYS1-DBNDD2, SYT11, SYT3, SYT5, SYT6, SYVN1,
SZRD1, SZT2, TAB2, TACC1, TACC3, TACO1, TADA1, TADA2B, TADA3, TAF10, TAF11, TAF12, TAF13, TAF15, TAF1A, TAF1B, TAF1C, TAF1D, TAF2, TAF3, TAF4B, TAF5L, TAF6, TAF6L, TAF7,
TAF8, TAF9, TAFA2, TAFAZZIN, TAGLN2, TAL1, TALDO1, TAMM41, TANC1, TANGO2, TANGO6, TAOK1, TAOK2, TAOK3, TAPBP, TAPT1, TARBP2, TARDBP, TARS1, TARS2, TARS3, TAS1R1, TASOR, TASOR2, TASP1,
TATDN1, TATDN2, TATDN3, TAX1BP3, TBC1D10B, TBC1D13, TBC1D14, TBC1D15, TBC1D16, TBC1D17, TBC1D19, TBC1D2, TBC1D20, TBC1D22A, TBC1D22B, TBC1D23, TBC1D24, TBC1D31, TBC1D32, TBC1D5, TBC1D7, TBC1D8, TBC1D9B, TBCA, TBCB,
TBCCD1, TBCD, TBCE, TBCEL, TBCK, TBK1, TBL1X, TBL1XR1, TBL2, TBL3, TBP, TBX20, TBX3, TBX6, TBXAS1, TCAF1, TCAIM, TCEA1, TCEA2, TCEANC, TCEANC2, TCERG1, TCF12, TCF19, TCF24,
TCF25, TCF3, TCF4, TCFL5, TCHH, TCHP, TCIRG1, TCOF1, TCP1, TCP11L1, TCTA, TCTN2, TDG, TDP1, TDP2, TDRD7, TDRKH, TDRP, TEAD2, TEAD3, TEC, TECPR1, TECPR2, TECR, TEDC1,
TEDC2, TEF, TEFM, TEKT3, TELO2, TENM4, TENT2, TENT4A, TENT4B, TENT5A, TENT5B, TEP1, TEPSIN, TERF2, TERF2IP, TES, TESK2, TEX10, TEX14, TEX19, TEX2, TEX22, TEX264, TEX30, TEX38,
TEX9, TFAM, TFAP2A, TFB2M, TFCP2, TFDP2, TFEB, TFPT, TFRC, TGFB1, TGFBRAP1, TGIF1, TGIF2, TGIF2-RAB5IF, TGOLN2, TGS1, THAP1, THAP10, THAP11, THAP12, THAP2, THAP4, THAP5, THAP6, THAP7,
THAP8, THAP9, THBS1, THBS3, THEM4, THEM6, THNSL1, THOC1, THOC2, THOC3, THOC5, THOC6, THOC7, THOP1, THRAP3, THRB, THTPA, THUMPD1, THUMPD2, THUMPD3, THYN1, TIA1, TIAL1, TIAM1, TICRR,
TIGD1, TIGD2, TIGD3, TIGD4, TIGD5, TIGD7, TIMELESS, TIMM10, TIMM10B, TIMM13, TIMM17A, TIMM17B, TIMM21, TIMM22, TIMM23, TIMM29, TIMM44, TIMM50, TIMM8B, TIMMDC1, TIMP1, TIMP2, TINF2, TIPARP, TIPE1,
TIPIN, TIPRL, TIRAP, TJAP1, TJP3, TK1, TK2, TKFC, TKT, TKTL1, TLCD1, TLCD3A, TLCD3B, TLE3, TLE4, TLE5, TLE6, TLK1, TLK2, TLN2, TLNRD1, TM2D1, TM2D3, TM7SF2, TM7SF3,
TM9SF1, TM9SF4, TMA16, TMA7, TMBIM1, TMBIM4, TMBIM6, TMC6, TMC8, TMCC2, TMCO1, TMED1, TMED10, TMED2, TMED3, TMED4, TMED8, TMED9, TMEM101, TMEM106B, TMEM108, TMEM109, TMEM11, TMEM115, TMEM116,
TMEM120A, TMEM120B, TMEM127, TMEM128, TMEM129, TMEM131, TMEM131L, TMEM134, TMEM138, TMEM141, TMEM143, TMEM14B, TMEM14C, TMEM150A, TMEM156, TMEM160, TMEM161A, TMEM161B, TMEM164, TMEM167A, TMEM167B, TMEM168, TMEM169, TMEM170A, TMEM170B,
TMEM175, TMEM179B, TMEM18, TMEM182, TMEM183A, TMEM184C, TMEM185B, TMEM186, TMEM191C, TMEM198, TMEM203, TMEM205, TMEM208, TMEM209, TMEM210, TMEM214, TMEM217, TMEM218, TMEM222, TMEM230, TMEM232, TMEM234, TMEM237, TMEM238, TMEM242,
TMEM243, TMEM245, TMEM247, TMEM248, TMEM25, TMEM250, TMEM256, TMEM256-PLSCR3, TMEM258, TMEM259, TMEM263, TMEM267, TMEM268, TMEM273, TMEM33, TMEM35B, TMEM38A, TMEM39A, TMEM39B, TMEM41A, TMEM43, TMEM45A, TMEM50A, TMEM50B, TMEM53,
TMEM54, TMEM59, TMEM60, TMEM62, TMEM63A, TMEM63B, TMEM64, TMEM65, TMEM68, TMEM69, TMEM70, TMEM79, TMEM80, TMEM87A, TMEM9, TMEM91, TMEM94, TMEM97, TMEM9B, TMOD2, TMPO, TMPPE, TMPRSS2, TMSB10, TMT1B,
TMTC2, TMTC3, TMTC4, TMUB1, TMUB2, TMX1, TMX2, TMX3, TNFAIP1, TNFRSF10A, TNFRSF10B, TNFRSF10D, TNFRSF1A, TNFRSF1B, TNFRSF21, TNFRSF8, TNIP1, TNIP2, TNK2, TNKS2, TNPO1, TNPO2, TNPO3, TNRC18, TNRC6A,
TNRC6B, TNRC6C, TNS3, TNXB, TOB1, TOB2, TOE1, TOLLIP, TOM1L2, TOMM22, TOMM40, TOMM40L, TOMM5, TOMM7, TOMM70, TONSL, TOP1, TOP2A, TOP2B, TOP3A, TOP3B, TOP6BL, TOPORS, TOR1A, TOR1AIP1,
TOR1AIP2, TOR1B, TOR3A, TP53, TP53BP1, TP53BP2, TP53I13, TP53I3, TP53INP1, TP53TG5, TPCN1, TPD52L2, TPGS1, TPGS2, TPI1, TPK1, TPM3, TPM4, TPP1, TPP2, TPR, TPRA1, TPRG1L, TPRN, TPST1,
TPST2, TPX2, TRA2A, TRA2B, TRABD, TRAF2, TRAF4, TRAF5, TRAF6, TRAF7, TRAFD1, TRAIP, TRAK1, TRAK2, TRAM1, TRAM2, TRAP1, TRAPPC10, TRAPPC11, TRAPPC12, TRAPPC13, TRAPPC14, TRAPPC2, TRAPPC2B, TRAPPC2L,
TRAPPC3, TRAPPC4, TRAPPC5, TRAPPC6A, TRAPPC8, TRAPPC9, TRBJ1-1, TRBJ1-2, TRDMT1, TREX1, TRIAP1, TRIB3, TRIM11, TRIM14, TRIM16, TRIM2, TRIM23, TRIM24, TRIM25, TRIM26, TRIM27, TRIM28, TRIM3, TRIM32, TRIM33,
TRIM35, TRIM37, TRIM39, TRIM4, TRIM41, TRIM44, TRIM45, TRIM5, TRIM52, TRIM56, TRIM59, TRIM68, TRIM9, TRIO, TRIP10, TRIP11, TRIP12, TRIP4, TRIP6, TRIQK, TRIT1, TRMO, TRMT1, TRMT10C, TRMT11,
TRMT112, TRMT13, TRMT2A, TRMT44, TRMT5, TRMT61B, TRMU, TRNAU1AP, TRNP1, TRNT1, TROAP, TRPC4AP, TRPM2, TRPM4, TRPM7, TRPT1, TRPV3, TRPV6, TRUB1, TRUB2, TSACC, TSC1, TSC2, TSC22D1, TSC22D2,
TSC22D3, TSC22D4, TSEN15, TSEN2, TSEN34, TSEN54, TSFM, TSG101, TSGA10, TSKU, TSLIG1, TSLIG2, TSLIG3A, TSLIG3B, TSLIG3C, TSN, TSNARE1, TSNAX, TSNAX-DISC1, TSNAXIP1, TSPAN10, TSPAN12, TSPAN15, TSPAN17, TSPAN3,
TSPAN31, TSPAN33, TSPAN4, TSPO, TSPYL6, TSR1, TSR3, TSSC4, TSSK3, TSSK6, TSTD1, TSTD3P, TTBK1, TTBK2, TTC1, TTC12, TTC13, TTC14, TTC16, TTC17, TTC19, TTC21A, TTC21B, TTC22, TTC23,
TTC23L, TTC3, TTC31, TTC32, TTC33, TTC39B, TTC39C, TTC4, TTC7A, TTC8, TTC9C, TTI1, TTI2, TTK, TTLL1, TTLL11, TTLL5, TTLL7, TTPAL, TUBA1A, TUBA1B, TUBA1C, TUBA3C, TUBA4A, TUBB,
TUBB2A, TUBB3, TUBB4B, TUBD1, TUBG1, TUBGCP3, TUBGCP4, TUBGCP6, TUFM, TUFT1, TULP3, TULP4, TUSC2, TUSC3, TUT1, TWF1, TWF2, TWNK, TXLNA, TXN, TXN2, TXNDC11, TXNDC12, TXNDC16, TXNDC17,
TXNDC5, TXNDC9, TXNL1, TXNL4B, TXNRD1, TXNRD2, TXNRD3, TYK2, TYMS, TYW1, TYW1B, TYW2, TYW3, TYW5, TZMP1, U2AF2, U2SURP, UACA, UAP1, UBA2, UBA5, UBA52, UBA6, UBAC1, UBAC2,
UBALD2, UBAP2, UBAP2L, UBB, UBC, UBE2A, UBE2B, UBE2C, UBE2D1, UBE2D2, UBE2D3, UBE2D4, UBE2E3, UBE2F, UBE2F-SCLY, UBE2G2, UBE2H, UBE2I, UBE2J1, UBE2J2, UBE2K, UBE2L3, UBE2L5, UBE2M, UBE2N,
UBE2Q1, UBE2Q2, UBE2R2, UBE2S, UBE2T, UBE2V1, UBE2V2, UBE3A, UBE3B, UBE3C, UBE3D, UBE4A, UBE4B, UBFD1, UBIAD1, UBL5, UBL7, UBLCP1, UBN1, UBN2, UBOX5, UBP1, UBQLN1, UBQLN4, UBR2,
UBR3, UBR4, UBR5, UBTD1, UBTF, UBXN1, UBXN11, UBXN2A, UBXN2B, UBXN4, UBXN6, UBXN7, UBXN8, UCHL3, UCHL5, UCK2, UCKL1, UCP2, UEVLD, UFC1, UFD1, UFSP1, UFSP2, UGCG, UGDH,
UGP2, UHRF1, UHRF2, UIMC1, ULBP1, ULK1, ULK2, ULK3, ULK4, UMAD1, UMPS, UNC119, UNC119B, UNC13D, UNC45A, UNC79, UNC93B1, UNG, UNK, UNKL, UPF1, UPF2, UPK3BL1, UPP2, UPRT,
UQCC1, UQCC3, UQCC4, UQCC5, UQCC6, UQCR10, UQCR11, UQCRB, UQCRC2, UQCRH, URB1, URB2, URGCP, URGCP-MRPS24, URI1, UROD, USB1, USE1, USF1, USF2, USF3, USH1C, USH1G, USO1, USP1,
USP10, USP12, USP14, USP16, USP17L24, USP2, USP20, USP21, USP24, USP28, USP3, USP30, USP31, USP32, USP33, USP34, USP35, USP36, USP37, USP38, USP39, USP4, USP42, USP45, USP46,
USP47, USP48, USP49, USP5, USP54, USP8, USP9X, USPL1, UTP11, UTP18, UTP20, UTP23, UTP25, UTP3, UTP4, UTP6, UVRAG, UVSSA, UXT, VAC14, VAMP1, VAMP4, VAMP8, VANGL2, VAPA,
VARS1, VARS2, VASN, VASP, VAT1, VAV2, VBP1, VCF2, VCL, VCP, VCPIP1, VDAC1, VDAC2, VDAC3, VEGFA, VEZT, VGF, VGLL1, VHL, VILL, VIM, VIPAS39, VIPR1, VIRMA, VKORC1,
VKORC1L1, VMA12, VMA21, VMA22, VMAC, VMP1, VPS11, VPS13A, VPS13B, VPS13C, VPS13D, VPS16, VPS25, VPS26A, VPS26B, VPS26C, VPS28, VPS29, VPS33A, VPS35, VPS36, VPS37A, VPS37B, VPS37C, VPS37D,
VPS39, VPS41, VPS45, VPS4A, VPS50, VPS51, VPS52, VPS54, VPS72, VPS8, VPS9D1, VRK1, VRK2, VRK3, VSIG10, VSIG10L, VTI1A, VTN, VWA5A, VWA7, VWA8, WAC, WAPL, WARS1, WARS2,
WAS, WASF2, WASF3, WASHC2A, WASHC2C, WASHC3, WASHC4, WASHC5, WASL, WBP1, WBP11, WBP1L, WBP2, WDCP, WDFY1, WDHD1, WDPCP, WDR11, WDR13, WDR18, WDR24, WDR25, WDR26, WDR27, WDR3,
WDR31, WDR33, WDR35, WDR36, WDR37, WDR4, WDR43, WDR45, WDR46, WDR48, WDR5, WDR53, WDR54, WDR55, WDR5B, WDR6, WDR62, WDR70, WDR74, WDR77, WDR81, WDR82, WDR83, WDR83OS, WDR87,
WDR89, WDR90, WDSUB1, WDTC1, WEE1, WFS1, WHAMM, WHR1, WHRN, WIPF2, WIPI1, WIPI2, WIZ, WNK1, WNK2, WNT1, WNT10B, WRAP53, WRAP73, WRNIP1, WSB1, WTAP, WWOX, WWP1, WWP2,
XAB2, XK, XKR9, XPA, XPC, XPNPEP3, XPO1, XPO4, XPO5, XPO6, XPO7, XRCC1, XRCC2, XRCC3, XRCC4, XRCC5, XRCC6, XRN1, XRN2, XRRA1, XTBD1, XXYLT1, XYLB, YAE1, YAF2,
YARS1, YARS2, YBEY, YBX1, YDJC, YEATS4, YES1, YIF1A, YIPF1, YIPF2, YIPF3, YIPF4, YIPF6, YIPF7, YJU2, YJU2B, YKT6, YLPM1, YME1L1, YOD1, YPEL1, YPEL2, YPEL5, YTHDC1, YTHDF1,
YTHDF2, YTHDF3, YWHAB, YWHAE, YWHAG, YWHAH, YWHAQ, YWHAZ, YY1, YY1AP1, ZAR1L, ZBED11, ZBED4, ZBED5, ZBED6, ZBED8, ZBED8L, ZBTB1, ZBTB11, ZBTB14, ZBTB17, ZBTB18, ZBTB20, ZBTB21, ZBTB25,
ZBTB3, ZBTB32, ZBTB33, ZBTB35, ZBTB37, ZBTB38, ZBTB39, ZBTB4, ZBTB40, ZBTB41, ZBTB43, ZBTB45, ZBTB48, ZBTB5, ZBTB6, ZBTB7A, ZBTB7B, ZBTB8B, ZBTB9, ZC2HC1C, ZC3H10, ZC3H11A, ZC3H12A, ZC3H14, ZC3H15,
ZC3H18, ZC3H3, ZC3H4, ZC3H6, ZC3H7A, ZC3H7B, ZC3H8, ZC3HAV1, ZC3HC1, ZCCHC14, ZCCHC17, ZCCHC2, ZCCHC24, ZCCHC7, ZCRB1, ZCWPW1, ZCWPW2, ZDHHC12, ZDHHC13, ZDHHC14, ZDHHC16, ZDHHC17, ZDHHC19, ZDHHC21, ZDHHC23,
ZDHHC24, ZDHHC3, ZDHHC4, ZDHHC5, ZDHHC6, ZDHHC7, ZDHHC8, ZDHHC9, ZER1, ZFAND1, ZFAND2A, ZFAND2B, ZFAND3, ZFAND5, ZFAND6, ZFAT, ZFC3H1, ZFHX2, ZFP14, ZFP3, ZFP36, ZFP36L2, ZFP37, ZFP62, ZFP64,
ZFP69, ZFP69B, ZFP82, ZFP91, ZFP91-CNTF, ZFPL1, ZFPM1, ZFPM2, ZFR, ZFR2, ZFTRAF1, ZFX, ZFYVE1, ZFYVE16, ZFYVE19, ZFYVE21, ZFYVE26, ZFYVE27, ZGPAT, ZGRF1, ZHX1, ZHX1-C8orf76, ZHX2, ZIC2, ZIK1,
ZKSCAN2, ZKSCAN4, ZKSCAN5, ZKSCAN8, ZMAT1, ZMAT2, ZMAT3, ZMAT5, ZMIZ1, ZMIZ2, ZMPSTE24, ZMYM1, ZMYM2, ZMYM4, ZMYM5, ZMYM6, ZMYND12, ZMYND15, ZNF10, ZNF100, ZNF101, ZNF106, ZNF107, ZNF117, ZNF12,
ZNF133, ZNF134, ZNF138, ZNF14, ZNF141, ZNF143, ZNF146, ZNF148, ZNF16, ZNF165, ZNF169, ZNF17, ZNF174, ZNF175, ZNF18, ZNF180, ZNF181, ZNF182, ZNF185, ZNF189, ZNF19, ZNF197, ZNF2, ZNF200, ZNF202,
ZNF205, ZNF211, ZNF213, ZNF215, ZNF217, ZNF221, ZNF225, ZNF226, ZNF227, ZNF230, ZNF232, ZNF234, ZNF236, ZNF239, ZNF248, ZNF250, ZNF251, ZNF253, ZNF26, ZNF260, ZNF263, ZNF267, ZNF268, ZNF273, ZNF274,
ZNF276, ZNF277, ZNF280A, ZNF280B, ZNF280C, ZNF280D, ZNF284, ZNF285, ZNF286A, ZNF292, ZNF3, ZNF302, ZNF304, ZNF311, ZNF316, ZNF318, ZNF319, ZNF32, ZNF320, ZNF322, ZNF324, ZNF324B, ZNF329, ZNF335, ZNF33B,
ZNF34, ZNF341, ZNF343, ZNF345, ZNF346, ZNF350, ZNF354B, ZNF367, ZNF383, ZNF385A, ZNF391, ZNF394, ZNF397, ZNF398, ZNF404, ZNF407, ZNF408, ZNF414, ZNF416, ZNF417, ZNF418, ZNF419, ZNF420, ZNF425, ZNF426,
ZNF428, ZNF43, ZNF430, ZNF431, ZNF432, ZNF433, ZNF436, ZNF438, ZNF44, ZNF440, ZNF442, ZNF443, ZNF444, ZNF445, ZNF45, ZNF451, ZNF460, ZNF473, ZNF48, ZNF483, ZNF484, ZNF485, ZNF487, ZNF490, ZNF493,
ZNF496, ZNF497, ZNF500, ZNF502, ZNF507, ZNF514, ZNF518A, ZNF518B, ZNF519, ZNF524, ZNF526, ZNF527, ZNF529, ZNF543, ZNF544, ZNF547, ZNF548, ZNF549, ZNF550, ZNF551, ZNF552, ZNF554, ZNF555, ZNF556, ZNF558,
ZNF561, ZNF562, ZNF563, ZNF564, ZNF565, ZNF566, ZNF569, ZNF57, ZNF570, ZNF574, ZNF576, ZNF579, ZNF580, ZNF581, ZNF582, ZNF583, ZNF584, ZNF585A, ZNF585B, ZNF586, ZNF587, ZNF587B, ZNF589, ZNF593, ZNF595,
ZNF596, ZNF597, ZNF599, ZNF600, ZNF609, ZNF610, ZNF613, ZNF614, ZNF616, ZNF619, ZNF621, ZNF622, ZNF623, ZNF625, ZNF625-ZNF20, ZNF626, ZNF627, ZNF628, ZNF638, ZNF641, ZNF644, ZNF646, ZNF654, ZNF655, ZNF66,
ZNF664, ZNF665, ZNF668, ZNF669, ZNF670, ZNF670-ZNF695, ZNF671, ZNF672, ZNF675, ZNF678, ZNF680, ZNF681, ZNF682, ZNF684, ZNF687, ZNF688, ZNF689, ZNF691, ZNF692, ZNF695, ZNF696, ZNF699, ZNF7, ZNF700, ZNF701,
ZNF706, ZNF707, ZNF708, ZNF709, ZNF71, ZNF713, ZNF714, ZNF718, ZNF721, ZNF724, ZNF726, ZNF732, ZNF736, ZNF74, ZNF740, ZNF747, ZNF749, ZNF75A, ZNF761, ZNF764, ZNF765, ZNF768, ZNF77, ZNF770, ZNF771,
ZNF772, ZNF773, ZNF774, ZNF775, ZNF776, ZNF780A, ZNF782, ZNF783, ZNF784, ZNF785, ZNF786, ZNF787, ZNF789, ZNF790, ZNF791, ZNF799, ZNF8, ZNF800, ZNF805, ZNF808, ZNF821, ZNF823, ZNF830, ZNF837, ZNF84,
ZNF844, ZNF845, ZNF846, ZNF850, ZNF862, ZNF865, ZNF875, ZNF879, ZNF891, ZNF90, ZNF91, ZNF93, ZNFX1, ZNHIT1, ZNHIT2, ZNHIT3, ZNRF2, ZPR1, ZRANB3, ZRSR2, ZSCAN10, ZSCAN12, ZSCAN18, ZSCAN20, ZSCAN22,
ZSCAN25, ZSCAN26, ZSCAN29, ZSCAN30, ZSCAN32, ZSCAN5A, ZSCAN9, ZSWIM1, ZSWIM3, ZSWIM4, ZSWIM7, ZSWIM8, ZSWIM9, ZUP1, ZW10, ZWILCH, ZWINT, ZYG11A, ZYG11B, ZYX, ZZEF1, ZZZ3
